Gene set: sirt1mediated
Species: Homo sapiens
Database: Harmonizome dataset GeneRIF Biological Term Annotations
Set type: biological term
Association: gene-biological term associations from literature-supported statements describing functions of genes
Measurement: association by literature curation

Genes (11):
CCL2 CXCL8 FGF21 H2AZ1 IGF1R MIR132 MIR195 NAMPT RELA SIRT1 YAP1
